EBV-induced lymphoproliferative disease due to TET2 deficiency
Homo sapiens, Orphanet rare diseases and associated genes

Identifier: ORPHA:664729
Parent terms: is a Inherited cancer-predisposing lymphoproliferative syndrome; is a Immune dysregulation disease with immunodeficiency associated with EBV susceptibility

Associated genes (1):
- TET2 (tet methylcytosine dioxygenase 2): disease-causing germline mutation(s) (loss of function), PMID:32518946
